# 19924232-TableS1

Organism: Homo sapiens
Source: Harmonizome dataset GeneSigDB Published Gene Signatures
Set type: PubMedID
Association: gene-PubMedID associations by PubMedID of publication reporting gene signature
Measurement: association by data aggregation

Genes (228):
MIR185, MIR517C, MIR203A, MIR188, MIR224, MIR630, MIR187, MIR491, MIR328, MIR524, MIR26B, MIR23B, MIR34A, MIR433, MIR27B, MIR448, MIR148A, MIR324, MIR223, MIR29A, MIR133B, MIR362, MIR299, MIR432, MIR485,
MIR106B, MIR564, MIR15A, MIR367, MIR383, MIR342, MIR487A, MIR150, MIR181D, MIR645, MIR544A, MIR489, MIR18A, MIR130B, MIR382, MIR28, MIR200B, MIR148B, MIR449B, MIR496, MIRLET7I, MIR145, MIR638, MIR371A, MIR151A,
MIR186, MIR639, MIR155, MIR217, MIR204, MIR15B, MIR604, MIR589, MIR210, MIR130A, MIR125A, MIR520C, MIR376C, MIR302B, MIR95, MIR375, MIR152, MIR381, MIR610, MIR548C, MIR296, MIR135B, MIR140, MIR532, MIR149,
MIR339, MIR206, MIR183, MIRLET7G, MIR579, MIR340, MIR586, MIR31, MIR597, MIR34C, MIR361, MIR655, MIR378A, MIR653, MIR656, MIR25, MIR345, MIR451A, MIR380, MIR222, MIR143, MIR196B, MIR572, MIR580, MIR617,
MIR551A, MIR323A, MIR488, MIR99B, MIR98, MIR331, MIR302C, MIR662, MIR193B, MIR370, MIR10A, MIR146A, MIR190A, MIR338, MIR372, MIR326, MIR501, MIR29C, MIR641, MIR574, MIR184, MIR495, MIR654, MIR520F, MIR193A,
MIR136, MIR200C, MIR93, MIR562, MIR616, MIR618, MIR34B, MIR132, MIR302D, MIR410, MIRLET7D, MIR20B, MIR139, MIR127, MIRLET7C, MIR551B, MIR520D, MIR409, MIR651, MIR126, MIR377, MIR373, MIR17, MIR302A, MIR493,
MIR30E, MIR520G, MIR335, MIR539, MIR147A, MIR556, MIR99A, MIR563, MIR21, MIR628, MIR221, MIR642A, MIR486-1, MIR30B, MIR20A, MIR369, MIR10B, MIR542, MIR503, MIR425, MIRLET7E, MIR455, MIR545, MIR632, MIR518B,
MIR27A, MIR576, MIR346, MIRLET7B, MIR199B, MIR134, MIR146B, MIR497, MIR191, MIR330, MIR424, MIR22, MIR214, MIR429, MIR19A, MIR154, MIR197, MIR649, MIR487B, MIR202, MIR494, MIR629, MIR181C, MIR142, MIR30D,
MIR660, MIR363, MIR505, MIR592, MIR137, MIR215, MIR100, MIR106A, MIR195, MIR508, MIR627, MIR192, MIR337, MIR601, MIR650, MIR504, MIR624, MIR30A, MIR502, MIR500A, MIR643, MIR606, MIR422A, MIR423, MIR32,
MIR141, MIR411, MIR379

Study: PMID:19924232
Link: http://genesigdb.org/genesigdb/signaturedetail.jsp?signatureId=19924232-TableS1
